Organism: Gallus gallus
Source: miRDB v6.0
Method: targets predicted by MirTarget, scored from 50 to 100; a score above 80 is most likely real

Predicted targets, score 80 to 90 (120):
CDYL2, ACTB, MITD1, ELF1, SAPCD2, GPD2, FEZF2, MTF2, HNRNPU, SLC38A2, HIPK3, FBXW7, TMSB4X, C17orf78, ANO1, EPHA8, NRP1, JCAD, ATP6V0E2, FNBP1L, GPX7, MEOX2, SYK, SLC44A1, COL17A1,
NOL4L, TSPAN4, MXD1, SMARCB1, SCML2, KANK1, SLC39A10, ALG5, ARFIP1, SOX7, ALKAL2, GMFB, EDN1, ADAMTS3, BMP6, NEXMIF, KLHL11, ONECUT2, ACTN1, AAGAB, CPED1, FGFR3, NEDD9, PREX1, ANKIB1,
WDR1, CORO1C, ABCC4, NFATC2, PLCXD1, ADARB2, CLOCK, PPP4R3B, EPHB6, SALL1, AOAH, AZIN1, LMOD3, PDE6D, NKD1, HIVEP3, PISD, PPM1G, GPR17, ZBTB41, VAMP4, TTC7B, PGBD5, ABHD12, NBEA,
MNT, TBC1D24, GPATCH2, MYNN, SEC63, GNA14, CCDC85C, SLC10A7, LRBA, BCL11A, ACTA2, NAB1, SLC39A9, SEC62, TWF1, ASXL3, BCL7A, LRCH1, PIGM, LARP4, CD47, PICALM, SLC25A25, ZNF236, SLC25A22,
UBE2H, LCOR, NUSAP1, RPL35A, FAM126A, HSP90B1, SKIDA1, GRIN2A, MIPOL1, PDPN, MTHFD2, EHF, TMEM254, HMG20A, DOCK5, PDE7B, CCDC93, ANP32E, FAM149B1, TBC1D15

Predicted targets, score 90 to 100 (91):
EIF4E, CABLES1, GPR137C, MSMO1, HIGD1C, IP6K2, TRIM2, SLC4A10, KIF2A, RIT2, AKAP11, PLPPR4, GSTT1, STAM, PIK3C2A, YWHAZ, EIF2AK3, VGLL4, THRB, CLTC, RAB5A, PDIK1L, GAS7, MPDZ, MMD,
TPPP, CLCN3, BDNF, SPRED1, MYRIP, SNX2, DLG1, CPEB1, ANKDD1A, DACT2, EVC, PDCD10, NCOA7, PTPRG, MGST1, ZNRF2, JOSD1, RBM33, ADPGK, NFATC3, XPO6, NAMPTP1, TMEM243, PGRMC1, WHSC1,
SNAI2, TPM3, BTAF1, KLF4, GUCY1A2, TMCC1, GLCCI1, DDX5, SERINC3, ETS1, EIF1AX, MON2, YWHAB, LOC101751545, PDE7A, CREM, SH3PXD2B, CDKL5, RARB, CLCN1, E2F5, USP33, SAMD8, SNX4, MSANTD2,
UTRN, GDAP1L1, KTN1, WDR48, FAN1, RPS6KA2, FNIP2, GALNTL6, MAP3K15, GNPDA2, BNIP1, FAM91A1, ZNF326, THAP12, FRS2, AP3D1

Transcript models since retired from RefSeq, score 80 or more (108):
XM_004935074, XM_004935191, XM_004935194, XM_004936566, XM_004943633, XM_004944723, XM_004945308, XM_004947062, XM_004947063, XM_004947064, XM_004947065, XM_004947066, XM_004947068, XM_004949394, XM_015275131, XM_015276326, XM_015276328, XM_015276330, XM_015277070, XM_015277523, XM_015277530, XM_015279443, XM_015280110, XM_015280113, XM_015280438,
XM_015281265, XM_015281323, XM_015281325, XM_015281326, XM_015281400, XM_015282415, XM_015283465, XM_015283741, XM_015283742, XM_015283860, XM_015284306, XM_015284307, XM_015284308, XM_015285272, XM_015285681, XM_015285997, XM_015286003, XM_015286004, XM_015286007, XM_015286149, XM_015286151, XM_015286152, XM_015286154, XM_015286694, XM_015286699,
XM_015286702, XM_015286703, XM_015286808, XM_015286809, XM_015287339, XM_015287619, XM_015287620, XM_015288544, XM_015288658, XM_015289828, XM_015290135, XM_015290146, XM_015290719, XM_015290864, XM_015290892, XM_015291472, XM_015291474, XM_015291475, XM_015291476, XM_015291477, XM_015291478, XM_015291479, XM_015291480, XM_015291481, XM_015291482,
XM_015291483, XM_015291484, XM_015292089, XM_015292214, XM_015292589, XM_015292590, XM_015292936, XM_015293116, XM_015293158, XM_015293471, XM_015293473, XM_015293476, XM_015293482, XM_015294701, XM_015294744, XM_015294745, XM_015295215, XM_015295220, XM_015295253, XM_015295993, XM_015296702, XM_015296703, XM_015296705, XM_015296708, XM_015296712,
XM_015297573, XM_015298051, XM_015298053, XM_015298054, XM_419777, XM_421038, XM_421732, XM_426646

microRNA: gga-miR-1b-3p
